Organism: Gallus gallus
Source: Gene Ontology annotations
Aspect: biological process
Evidence codes: IBA biological aspect of ancestor; IDA direct assay; IEA electronic annotation

Genes annotated directly (2):
- CHP1 (calcineurin like EF-hand protein 1): involved in, IDA PMID:17392381
- C2CD5 (C2 calcium dependent domain containing 5): involved in, IBA; IEA

Genes annotated directly: involved in, IEA (12):
MIEF1 KCNB1 MFF ERBB2 HRAS CEMIP CIB1 MIEF2 LOC101750560 FYN STOM ITGB1BP1

GO term: positive regulation of protein targeting to membrane
Any process that increases the frequency, rate or extent of the process of directing proteins towards a membrane, usually using signals contained within the protein.
Identifier: GO:0090314
Parent terms: is a positive regulation of cellular process; is a regulation of protein targeting to membrane; is a positive regulation of establishment of protein localization
Regulates: positively regulates protein targeting to membrane
